# ZNF211 (zinc finger protein 211)

Organism: Homo sapiens
Source: ChEA3 tissue library, cervix
Content: genes co-expressed with the factor in samples of this tissue

Co-expressed genes (300):
OSTN, AL135791.1, SMAD1, PIWIL4, IL9R, APOA1, HNRNPCP7, P2RY1, AC027612.6, RPL7L1P1, MTURN, LNX1, TBC1D14, SLURP1, ZNF322, RPL23AP1, ERMAP, MOSMO, PTPRQ, PLXNA4, HLA-J, ZNF845, RP4-631H13.6, ANKRD18CP, CIDEC,
DASS-23B5.1, RP11-1277A3.2, GRPR, ZNF32, CDIPTOSP, RP11-346J10.2, NPPA, SLC5A1, SEPTIN7P6, ZNF550, GASK1A, RP11-157L3.6, CFTR, RP11-353N4.5, AC092835.2, CCL27, AC006116.20, LRRC37A6P, MRPS31P4, ZNF137P, MFAP3L, ENPP7P4, KIAA0040, FAM25G, RP11-50E11.2,
RAET1L, AKTIP, ARHGEF25, GRM5, MOCS1, IFNWP19, RP11-453E17.3, SALL2, UNC119B, RP5-1173I20.1, ANKRD20A5P, TFF3, IGSF5, ERICH2, PCBP3, RPL23AP34, ETNK2, NKD1, TPTE2P6, RP11-119D9.4, MYADM, KCNE2, GPN1, PLGLB1, CBR3,
CTC-459F4.6, BRD3OS, RPS21P4, ENO4, IDS, ZNF337, MYCL, RNASE4, HCG9P5, ZFP90, SAA1, TRPV2, PRSS3, FBXL13, RP11-204M4.2, SVIL2P, GPR162, CDC14A, AP003419.11, UPP2, TUBBP5, TSTD3P, BBOF1, FABP5P7, FMO2,
RP11-467J12.4, TIRAP, OVCA2, PLN, GUCY1A1, TNNI3K, PTCHD3P1, RP11-611O2.3, AC240274.1, MYL9, CYP2U1, HOXB4, RP1-152L7.5, TMEM191A, MALL, TP53TG3D, CSNK1G1, SCN3A, DDIT4L, CSNK2A3, SAA2, CTNNBIP1, RBFA, HOXA9, SPTLC1P1,
RP11-248C1.3, RP11-903H12.5, FGF11, ULK4P3, PDZK1P1, COCH, AC012501.3, THBS4, ZFP92, KLK13, AGAP2, FAM90A26, WEE2, RP13-726E6.2, GJB4, HSD3BP5, SUGT1P2, CLVS2, LRRC37A16P, ERLEC1P1, ST13P10, TPTE2P1, RTL1, LRRC8B, YTHDF3,
C1QTNF9B, AC244489.1, FAM86HP, RP11-364L4.1, SBSN, LGR5, RP11-77K12.5, GLUD2, FXYD2, RFPL1, BP-2171C21.2, ZCCHC12, SNRPCP3, REP15, TRIL, AC093724.2, RP11-1223D19.2, RP11-611L7.2, CD27, MGAT2, AC098826.5, RP11-1280N14.3, OR2C3, UGT2B7, NBPF3,
CA3, TPM1, ZNF57, FAM184A, FXYD6, RAI2, RP11-274B21.2, SCAMP1, TEX21P, ERICH3, SEPTIN3, PABPC5, ABHD16A, AC010547.9, NKAPP1, CLCA4, RP11-262H14.11, CH17-13I23.3, CAVIN2, RPSAP41, INCA1, RP13-33H18.1, CERS6, NT5C1B, SSPN,
PRKG1, ASXL3, MAPK8IP1, ZNF256, FAM90A1, ENHO, ANKRD20A18P, SORD2P, PFN1P10, C16orf46, DIRC3, UBE2Q2P16, HOXB2, IQUB, LMOD1, RPL23AP49, RGS5, CAPN3, CHL1, LCE3D, CSPG4P11, RASA4DP, KIZ, RP4-777O23.3, SULT1A4,
FREM1, ADH1A, RP11-309L24.4, ZNF710, HEATR4, RP11-266K4.1, NUPR2, SMIM10L2B, CTD-2666L21.1, SUGT1P1, MTTP, SCN9A, TPBGL, RP11-166N6.3, KCNIP4, CCDC181, ABCB4, LARP6, ENPP7P10, CYP4F25P, RP11-401E5.2, TMEM61, RP11-748H22.1, SMIM10L2A, NRG2,
AP002884.2, RP11-96C23.11, PRPF18, PRSS44P, SEC16B, SNX18P26, RP11-211N8.3, IGSF22, ATE1OSP, CFAP47, RIOX1, XX-CR54.1, ADIRF, FAM91A3P, GDF7, ZCCHC18, ERICH6, TEX26, SERGEF, HSD3B1, RIMBP2, ISL1, HNRNPA1P62, KRT2, RP11-848P1.9,
OR5BA1P, MUCL3, RP11-885B4.2, RP11-343C2.9, MYO1H, ARSL, ZNF718, TET1, SPDYE12, C1QTNF9, HOXA10, RP11-322E11.6, RP11-844P9.2, RP11-553K23.2, DPYS, PCDHA12, NCOR1P1, RP11-301M17.1, BRMS1L, TMEM191B, RP11-495P10.10, CYP4A11, MIPEPP3, SMURF2P1, SLC1A7
